N6-methyl-AMP deaminase activity
Sus scrofa, Gene Ontology annotations

Catalysis of the reaction: H+ + H2O + N6-methyl-AMP = IMP + methylamine. Can also use N6-methyl-dAMP as a substrate.

Identifier: GO:0062154
Synonyms: MAPDA; N6-mAMP deaminase activity; N6-methyl-AMP/dAMP aminohydrolase
Parent terms: is a deaminase activity
Aspect: molecular function
Evidence codes: IEA electronic annotation

Genes annotated directly (1):
- MAPDA (N6-Methyl-AMP deaminase): enables, IEA
